Organism: Rattus norvegicus
Source: Gene Ontology annotations
Aspect: molecular function
Evidence codes: IBA biological aspect of ancestor; IDA direct assay; IEA electronic annotation; ISO sequence orthology; ISS sequence or structural similarity

Genes annotated directly (11):
- Pigz (phosphatidylinositol glycan anchor biosynthesis, class Z): enables, ISO
- Dpy19l1 (dpy-19 like C-mannosyltransferase 1): enables, IEA; IBA; ISO
- Alg3: enables, IEA
- Pomt1 (protein-O-mannosyltransferase 1): enables, IEA; ISS; ISO
- Tmtc4 (transmembrane O-mannosyltransferase targeting cadherins 4): enables, IBA
- Pigm (phosphatidylinositol glycan anchor biosynthesis, class M): enables, IDA PMID:11226175; IBA
- Tmtc3 (transmembrane O-mannosyltransferase targeting cadherins 3): enables, IBA
- Dpy19l4 (dpy-19 like 4): enables, IBA
- Dpy19l3 (dpy-19 like C-mannosyltransferase 3): enables, IEA; IBA; ISO
- Alg1 (ALG1, chitobiosyldiphosphodolichol beta-mannosyltransferase): enables, IEA; IBA
- Pomt2 (protein-O-mannosyltransferase 2): enables, IEA; ISO

Further genes annotated to more specific terms (12):
Alg11, Alg12, Alg2, Alg9, Dpm1, Dpm2, Pigb, Pigv, Qtman, Tmem260, Tmtc1, Tmtc2

GO term: mannosyltransferase activity
Catalysis of the transfer of a mannosyl group to an acceptor molecule, typically another carbohydrate or a lipid.
Identifier: GO:0000030
Parent terms: is a hexosyltransferase activity
Child terms with annotated genes: alpha-1,6-mannosyltransferase activity (3); alpha-1,2-mannosyltransferase activity (4); alpha-1,3-mannosyltransferase activity (2); dolichyl-phosphate-mannose-protein mannosyltransferase activity (7); GPI mannosyltransferase activity (4); dolichyl-phosphate beta-D-mannosyltransferase activity (2); tRNA-queuosine(34) beta-mannosyltransferase activity (1); beta-1,4-mannosyltransferase activity (1); alpha-1,4-mannosyltransferase activity (1); GlcNAc(2)-PP-Dol mannosyltransferase activity (6)
